Organism: Homo sapiens
Source: CellMarker 2.0
Tissue: Brain
Condition: Medulloblastoma

Marker genes (1):
- MRC1 (mannose receptor C-type 1): experiment (PMID 34077540)

Cell type: M2 macrophage, Brain, Medulloblastoma
Cell Ontology: CL:0000890
Papers: Neoplastic and immune single-cell transcriptomics define subgroup-specific intra-tumoral heterogeneity of childhood medulloblastoma. Neuro-oncology 2021 (PMID 34077540)
